Organism: Saccharomyces cerevisiae S288C
Source: Saccharomyces Genome Database phenotype annotations

Genes whose perturbation gives this phenotype (1):
- CLN3 (cyclin CLN3): overexpression, classical genetics, alpha factor block release, decreased duration of anaphase in synchronized cells released from a G1 phase arrest where expressio PMID:38231863

Phenotype: cell cycle progression in anaphase: decreased duration
Progression of cells through anaphase during M phase of the mitotic cell cycle.
